Organism: Homo sapiens
Source: Harmonizome dataset Reactome Pathways 2024
Set type: pathway
Association: protein-pathway associations from curated pathways
Measurement: association by literature curation

Genes (20):
- AASDHPPT (aminoadipate-semialdehyde dehydrogenase-phosphopantetheinyl transferase)
- COASY (Coenzyme A synthase)
- DCAKD (dephospho-CoA kinase domain containing)
- ENPP1 (ectonucleotide pyrophosphatase/phosphodiesterase 1)
- ENPP2 (ectonucleotide pyrophosphatase/phosphodiesterase 2)
- ENPP3 (ectonucleotide pyrophosphatase/phosphodiesterase 3)
- FASN (fatty acid synthase)
- NUDT8 (nudix hydrolase 8)
- PANK1 (pantothenate kinase 1)
- PANK2 (pantothenate kinase 2)
- PANK3 (pantothenate kinase 3)
- PANK4 (pantothenate kinase 4 (inactive))
- PDZD11 (PDZ domain containing 11)
- PPCDC (phosphopantothenoylcysteine decarboxylase)
- PPCS (phosphopantothenoylcysteine synthetase)
- SLC25A16 (solute carrier family 25 member 16)
- SLC25A42 (solute carrier family 25 member 42)
- SLC5A6 (solute carrier family 5 member 6)
- VNN1 (vanin 1)
- VNN2 (vanin 2)

Set: Vitamin B5 (pantothenate) metabolism
Link: https://reactome.org/PathwayBrowser/#/R-HSA-199220
